Organism: Xenopus tropicalis
Source: Gene Ontology annotations
Aspect: biological process
Evidence codes: IBA biological aspect of ancestor; IEA electronic annotation

Genes annotated directly (3):
- hyou1 (hypoxia up-regulated 1): acts upstream of or within, IEA
- src (SRC proto-oncogene, non-receptor tyrosine kinase): involved in, IBA
- uri1 (URI1 prefoldin-like chaperone): involved in, IBA

Further genes annotated to more specific terms (7):
nme5, bcl2l12, herpud1, syvn1, LOC100485206, triap1, ddias

GO term: negative regulation of intrinsic apoptotic signaling pathway
Any process that stops, prevents or reduces the frequency, rate or extent of intrinsic apoptotic signaling pathway.
Identifier: GO:2001243
Synonyms: negative regulation of intrinsic apoptotic pathway; negative regulation of intrinsic apoptotic signalling pathway; negative regulation of mitochondrial-mediated apoptotic pathway
Parent terms: is a negative regulation of intracellular signal transduction; is a negative regulation of apoptotic signaling pathway; is a regulation of intrinsic apoptotic signaling pathway
Regulates: negatively regulates intrinsic apoptotic signaling pathway
Child terms with annotated genes: negative regulation of oxidative stress-induced intrinsic apoptotic signaling pathway (1); negative regulation of intrinsic apoptotic signaling pathway in response to DNA damage (3); negative regulation of endoplasmic reticulum stress-induced intrinsic apoptotic signaling pathway (3); negative regulation of intrinsic apoptotic signaling pathway by p53 class mediator (2)
